microRNA set: CAMTA2
Species: Homo sapiens
Database: miEAA, miRTarBase mature

microRNAs (38):
hsa-miR-4779, hsa-miR-3175, hsa-miR-4784, hsa-miR-4648, hsa-miR-7106-5p, hsa-miR-3150a-3p, hsa-miR-1249-5p, hsa-miR-3126-5p, hsa-miR-765, hsa-miR-3150b-3p, hsa-miR-151b, hsa-miR-6778-5p, hsa-miR-6825-5p, hsa-miR-6726-5p, hsa-miR-6090, hsa-miR-4769-5p, hsa-miR-6763-5p, hsa-miR-4708-3p, hsa-miR-939-5p, hsa-miR-6747-5p, hsa-miR-6797-5p, hsa-miR-6782-5p, hsa-miR-4455, hsa-miR-6875-5p, hsa-miR-1233-5p,
hsa-miR-4654, hsa-miR-920, hsa-miR-491-5p, hsa-miR-6738-5p, hsa-miR-1343-5p, hsa-miR-4300, hsa-miR-92a-3p, hsa-miR-1914-3p, hsa-miR-6827-5p, hsa-miR-5591-5p, hsa-miR-6853-5p, hsa-miR-5194, hsa-miR-151a-5p
